Organism: Caenorhabditis elegans
Source: Alliance of Genome Resources disease annotations
Evidence codes: IEA electronic annotation

Associated genes (11):
- zak-1 (Mitogen-activated protein kinase kinase kinase zak-1): implicated via orthology, IEA based on MAP3K20 (Hsa)
- wrt-6 (Warthog protein 6 N-product): implicated via orthology, IEA based on SHH (Hsa)
- wrt-8 (Warthog protein 8 N-product): implicated via orthology, IEA based on SHH (Hsa)
- wrt-1 (Warthog protein 1 N-product): implicated via orthology, IEA based on SHH (Hsa)
- wrt-7 (Warthog protein 1): implicated via orthology, IEA based on SHH (Hsa)
- mxl-3 (Protein mxl-3): implicated via orthology, IEA based on MAX (Hsa)
- wrt-4 (Warthog protein 4 N-product): implicated via orthology, IEA based on SHH (Hsa)
- tra-1 (Sex-determining transformer protein 1): implicated via orthology, IEA based on GLI3 (Hsa)
- zfp-2 (Zinc finger protein zfp-2): implicated via orthology, IEA based on Zbtb16 (Rno)
- mxl-1 (Max-like protein 1): implicated via orthology, IEA based on MAX (Hsa)
- ztf-14 (C2H2-type domain-containing protein): implicated via orthology, IEA based on GLI3 (Hsa)

Further genes annotated to more specific terms (19):
apy-1, che-11, che-2, che-3, dyf-2, dylt-2, hyls-1, ift-139, ift-81, ifta-1, lmbr-1, osm-1, osm-6, smrd-1, sqv-6, tmem-107, wdr-60, xbx-1, ZK563.7

Disease: polydactyly
A physical disorder that is characterized by the presence of more than five fingers per hand or five toes per foot.
Identifier: DOID:1148
Synonyms: hyperdactyly; polydactylia; polydactylias; polydactylies; polydactylism
Parent terms: is a physical disorder; is a Congenital Limb Deformities
Child terms with annotated genes: asphyxiating thoracic dystrophy (13); hydrolethalus syndrome (1); Desbuquois dysplasia (3); Meckel syndrome 13 (1); Culler-Jones syndrome (2); holoprosencephaly 9 (2); hypoplastic or aplastic tibia with polydactyly (6); syndactyly type 4 (6); Preaxial Polydactyly (8); Pallister-Hall syndrome (2)
